Organism: Homo sapiens
Source: TFLink, small- and large-scale evidence (part 3 of 5)

Targets, continued:
IST1, VTI1B, PPP1R3F, RCCD1, RAD54L, COCH, SFRP2, GALNT13, EXOSC1, NALF2, STXBP6, CMPK2, VEZF1, SMG1, NUP205, HACD4, EID2B, ACVR2A, DHCR24, PRSS37, CCDC144NL, MORC1, PPP6R1, CLASP2, ARL2,
POR, KAT2B, SMIM7, MYL11, PELP1, CD1D, SEC16A, ALDH3A1, AGL, TMX2, NOXO1, HMGN1, TCEA2, STRA6, FURIN, SEPTIN6, ITGB2, MFSD2B, GATA3, ROM1, ZNF415, SLC18A1, KIAA0319, SLC25A3, HSPB7,
RRAD, TBC1D32, SCLT1, RASSF5, NGB, ARL4D, IRX6, ACP1, POMP, LCE1C, RHEBL1, C11orf21, CCN2, TMEM131, GPC5, TMSB15B, RNASEH1, SPRY1, ENDOD1, ACY1, EOLA2, HTR3A, ZNF596, DPP3, ETNPPL,
PNPLA5, LARP1, FAM50B, SGMS1, PRPF8, VMA22, INO80D, SLC26A6, RAB4A, SLC2A9, IGHD1-1, UPK1B, EIF2AK4, CSF2RB, PANK1, PPARA, ATP6V0D1, RASA1, IL34, SMIM32, SDHA, TMEM74, C9orf72, GRM1, DST,
TMEM252, WDR75, CCDC112, RPL13, SIPA1L3, MRFAP1L1, SLC8A2, POLH, PLSCR3, CPOX, GIMAP7, HSPH1, MDM2, RIBC2, DBX1, LRRC32, ANKRD45, SERINC5, CYP26A1, OPRM1, R3HDM1, AQP11, SLC4A1, HAND1, DLK1,
FANCG, RNF181, LDAF1, ZNF33B, AIMP1, ATG14, PHAF1, ASPSCR1, KANK3, PSMA3, EHD3, ACADVL, RGPD8, FAM131A, ZNF287, COQ8B, S1PR1, TSPAN17, DECR2, DYDC2, KCNB1, GPR20, IRF2BP2, ZBTB14, BBS7,
FADS2, RAD21L1, TUBE1, NDFIP2, TMEM52B, SUSD5, SENP7, PTGDR2, SECISBP2, SHH, ALG2, FBXO6, ZNF699, KCNAB1, GRK5, EIF3H, GPATCH3, OTUD7B, CYB5R3, STAU1, FOXE3, SDF2L1, SMIM23, TRIP4, ZFP36L1,
CASP14, AKR7L, HEBP1, OAZ3, LIMK2, PFKM, C3orf18, B4GALNT4, CCDC150, HUWE1, HEATR1, CCL24, FFAR4, KCNK15, AHNAK, VPS37B, SNX10, ZNF324, TRBV7-1, ALS2, BACE2, KDR, RNF138, PDK4, OLIG1,
ISG20, GYPC, TBX20, NIPAL4, ZMAT2, AIRIM, ANAPC5, SPATA1, B4GALNT2, LEO1, MBOAT7, EMC9, ZMAT1, GGACT, RSPO2, S1PR3, ZNF652, PITHD1, S100B, TMEM160, RAB30, PRR5L, EIF3B, ORC5, TEFM,
PCBD2, DNPH1, UBLCP1, GLIS3, DGKE, SC5D, PABPC5, ABHD13, IGSF3, TERB1, DHRS9, SIRPG, PLEKHG6, PSMA1, IGFBP1, HES7, SMYD1, LYSMD4, COPB1, TUBB2A, TM6SF2, TMEM26, MMGT1, RASAL1, GLYATL2,
MISP3, YES1, NELL2, BEND7, STAB2, PREP, BPNT2, TRBV18, CHURC1-FNTB, AMIGO3, MREG, GAS2L3, PCDHGA5, ALG6, GABRA4, CYTL1, SYT14, MED28, SPATA4, ITPKA, SLFN5, TANC1, UTP25, MSANTD4, PGS1,
DNAH2, SEPTIN8, GDF5, MIA3, ABHD8, DDI2, PAX5, KLF16, TRABD, CLIP2, CCN6, GCLM, MARK3, ZNF75D, SAMD11, MKI67, IGHV4-4, SPINK14, SYT9, C14orf119, DUS1L, CLEC3A, ADM2, LINC03040, KLRG2,
PAQR8, ATXN7L3, ZBTB46, FAM168B, SMIM3, UBE2D2, PRR23B, CCN1, BZW1, WDR35, VAMP2, POLR2E, TIMP2, PLEKHJ1, SHISA2, HNRNPUL1, METTL5, ACSM3, ACP7, B3GNT8, ARL2BP, TMEM78, KBTBD13, ABCD3, CIAO2A,
CR2, IGHG1, PACRG, EPS15, ZFP90, FARSB, MMP23B, GSG1L2, GDPD5, ALG12, GSTZ1, DR1, EDA, KRTAP5-7, PRKCG, ZNF106, DNAJC1, NME2, CCRL2, CALB1, CASP8, SNX1, SLC66A1LP, SYNJ1, POLR3F,
GNPNAT1, TMEM59L, KCNK7, CPA3, PLCD1, DACT3, GDPGP1, GLRA3, CHCHD4, EPX, SLC35D3, RMDN3, MARK1, AKT1, RPL21, RUNX1T1, IGDCC4, CD200, CXCL16, PSMG4, CHAT, ST6GALNAC1, INPP5D, KLHL27, PRSS3,
SPTBN1, PRSS16, LURAP1L, SEC24B, ARHGEF28, PDIA2, BCAT1, METRNL, EMILIN3, DUOXA1, TRPV3, TAF5L, DUSP19, TRBV10-3, HOXA5, EIF3M, HCST, STEAP4, NR1H2, SLCO2A1, BLOC1S2, KIAA1328, HP, PFDN4, HMCN1,
CRCP, DDC, TUT7, ATG4C, USP12, TMPRSS6, RERE, SH3RF2, TFIP11, BCL2L13, AQP8, COX10, PNMA3, RFC5, CLCNKA, ZNF843, HES1, SAP30, TCF4, KRT74, DCK, PURG, KLK5, NCBP2, ANKRD34A,
RALBP1, EFHD1, PDE12, PANO1, C4A, RPL35A, CCL22, CCSER2, MCL1, PTPRB, ATL3, CYRIB, SMIM1, KHDC1, CNNM4, UQCRC1, SEMA5A, APLN, ZMAT3, CSRNP2, EPHA3, CENPW, GAB4, CALHM1, SCRN1,
DUT, NID2, TRAPPC10, GLYATL1, CCNL1, ALDH1L1, SUPT7L, MAP1LC3B2, TCP1, ZNF793, ZNF646, SNX4, MRPS15, PTCHD4, ZNF81, KIF15, BICRAL, EPN1, HMCES, MSH4, IHO1, KPNA4, ZDHHC14, LRRC46, SERPINA3,
FAM43B, TEDC1, PNP, CLEC4D, LHFPL3, SLC1A6, GRIA1, FHIT, SOX12, KCNH7, PXYLP1, RBM12, CCNDBP1, ST3GAL2, CNTNAP3C, KRTAP10-7, CD19, TGFB1, ATRNL1, SPTSSA, ELOF1, AKR1D1, RASGRP1, INTS3, MRPS10,
CLASP1, XKR4, RPL14, COX4I1, AP1AR, TMEM242, F12, AVEN, GOLM1, AMOTL2, GAPDH, ASGR1, ARMCX6, MARVELD3, RANBP3L, TZMP1, SLC39A10, HPSE, C9orf78, TPP2, TMEM234, WNT1, TANGO6, SEMA6D, STC2,
MFNG, GSKIP, FNIP2, SLC16A7, DPH3, MTF1, GNE, SEC23IP, ACAP1, BATF, IGFL3, COX20, TMEM121, ZNF626, MMP24, CNPY3, HAUS5, KLF15, GRTP1, FOXD4L4, OR6B2, PLEKHG2, BMPR1B, MED13L, GPATCH4,
TRAJ35, INMT-MINDY4, AMN, RPUSD3, PLPP3, ZNF548, CDS1, FAM114A1, MYO10, ATXN7L3B, CRACDL, RNF187, CAPN7, MARCKS, SGO1, TWIST1, KIF13B, NUP50, TOP3A, PSMD14, TMEM169, RIMOC1, MMP9, MRPL33, NCKAP5L,
SFMBT1, COL6A5, TMEM185B, CLDN16, LMBR1L, CDC42BPB, YTHDF3, DKK3, KEAP1, RORA, MSMO1, TGIF1, UTF1, EYA1, HLA-C, OTOP1, PCLO, MYDGF, INTS13, LYSMD3, ZNF671, TP53I11, ZNF230, TNFSF9, FJX1,
OLIG3, BLTP2, MINK1, PYY, SOHLH2, CADPS, PPP1R16A, CCDC88C, ARIH1, KCNK18, TOLLIP, COL6A3, PRICKLE2, CCDC190, CDHR4, MAP9, GSTCD, PUS10, RNF214, PRKG2, IFNAR2, ESCO1, LLGL2, RTN2, ADORA1,
FAM222B, CDH10, IL19, C16orf54, SLC9D1, NOL11, ZNF653, ZNF697, KRT24, NIPAL1, C1S, MDFI, VWC2, ALDH8A1, TLDC2, PRKCSH, GAB2, SLC12A8, PCSK9, S100A2, TMEM42, ZDHHC11, DKC1, WDR82, CALD1,
OSR1, TRIM6, TRBV17, GHR, GALNT8, B4GALNT1, ACADS, GINS1, EFCAB6, KPLCE, TTC22, PDCD2, FBXO17, EML5, KIAA1210, MAN1A2, ANAPC2, MYBL1, COL4A2, ACE2, LETMD1, LEMD2, KCNT2, GLS2, LPAR6,
ZFYVE27, IRAK2, MRPL27, SYT10, EIF4E1B, PITX2, NSA2, ZCWPW1, RNF115, IGLV1-51, PIP5K1C, ACVR1C, MRPS18B, COL1A1, UBE2Z, SEC11C, RIOK2, FAM13C, KRTAP10-4, PLXNB1, EXOC6, CLCNKB, ACTR6, DNAAF8, SDHC,
RPS9, ACOX3, TNS1, LASP1, CENPN, ZSCAN4, SFPQ, IKZF1, GLYR1, OCIAD2, CELF5, SULF1, EME1, SLC33A2, CIAO3, FLJ20019, PC, RPL17, COL21A1, LOC100505841, GDF10, MFRP, UBE2I, PPP1R9A, CYGB,
CBR1, KANSL3, RABL2B, TYW5, EXOC7, DHPS, MRPS34, MXRA8, PRC1, TRAJ25, ZNG1B, ADPGK, SBDS, TTI1, RAB33B, MSLNL, RCE1, PPM1F, NKAIN4, LMBRD1, RDH11, BAMBI, EGFL7, FCGR2A, ZIC3,
TMBIM4, YEATS4, SESTD1, PFKFB3, FCRLB, RPRD1B, NME5, CYLD, GPR137, MIDEAS, MON1A, CHST8, ITM2C, GATC, RP2, EDN3, EPM2AIP1, TMEM150B, ATP8B4, TMED9, MYCL, ACVR2B, CACNG5, DMAP1, HR,
BLZF1, PRLR, KCNQ5, TGIF2, IL36RN, UVRAG, DEUP1, TRAJ49, ATAT1, COL9A1, TRAF7, ZNF311, WDR33, TUBB8, GJA10, TMEM167B, HERC6, TOR3A, SKI, AGPAT2, BHLHE40, IGLV2-8, SLC29A3, MYNN, PAIP2,
FANCI, DMXL1, ARHGDIB, PHC2, NUP98, PTPRJ, NAPSA, SOX3, BDKRB2, OTUB2, DGAT2, ANXA3, CAMK4, MBD4, LGMN, MTERF4, PDLIM1, GOLGA1, KIAA0825, KIF4A, PRSS33, ACTN4, GPER1, RNF31, MGAT4D,
HEATR5A, CYS1, DXO, NME4, OTP, TLX2, HPX, SLAMF8, OR4K5, IGLV3-16, MCEE, ASPM, NUP62, FAF1, OR10K1, UMPS, LIFR, C8orf33, GTPBP1, KIRREL1, GABPA, UBE2J2, KRTAP10-12, ZFR2, THAP10,
ZFAND3, ATG12, PACRGL, MKLN1, HERPUD1, LRRIQ3, FAM151B, H2BC4, STK26, RNASE9, PROX1, BBS10, HSPB9, SLC26A7, SLCO6A1, FSCN1, OXLD1, ULK3, AKAP11, ARF3, SLC39A11, SPAG9, MTCL3, PTPN11, ARSG,
FZD9, SLC35A5, DAAM1, SEC23A, SACS, SMARCC2, SMAD5, GNPDA1, CCDC62, PIAS3, DDB2, COTL1, MACIR, KNCN, ANKRD66, AIRE, CLUL1, GPT2, CCDC63, VPS4A, IGLV2-11, PPP3CC, FBLIM1, ZDHHC16, MED20,
AURKA, ENOX1, SYTL5, MYH6, OGN, PRKACB, AQP10, RAP2C, DEFB121, CST6, NUB1, TNRC6A, VDR, DDOST, TATDN2, NIBAN2, ASCC2, FABP6, CLINT1, DGCR8, TRBJ1-1, ATP5MF, SLF2, TEP1, ABLIM1,
FGF8, STK36, SRF, CEP20, AHSG, MYOCD, FCRL3, ATXN7, KMT2E, CMC2, SCGN, SYS1-DBNDD2, NDUFB6, MACROH2A2, ATP2B2, LSM7, CCDC85C, SLC51A, NMRK1, CCDC149, TCEAL2, RBM12B, SLC38A9, COMMD1, FCRL1,
AGBL2, LPAR2, TSR1, RTF2, STAU2, TPD52, LYSMD2, C19orf33, LRRC4, KREMEN2, PRAP1, HRH2, ANTKMT, DNAJC19, ACAA1, MID2, MYOM2, HMCN2, ZBTB1, CUX2, CHCHD7, JAGN1, PLA2G2F, TAFA3, DDRGK1,
VAMP5, NDUFS6, CSRP2, TAF8, MUC15, UBE2S, NADSYN1, HAL, IRF5, ACADSB, SRMS, FBXO39, ZNF517, PHLPP2, PFKFB2, SV2C, FAM47E, TFF1, ALX3, RAB21, TMEM179B, FAM149B1, SMARCA1, GLIPR2, PCDHGA2,
MTMR4, WNT2B, PRKRA, OTOA, RBM15B, DESI1, ZNF396, SRI, IL16, PCOLCE, ZFP1, CENPH, PRR7, TMEM125, ZIM2, LRBA, PTK7, SPIN2B, HNRNPAB, TRIM34, CHRM3, LINC02693, RREB1, MAP3K19, ZNF385C,
ZNF444, PDXK, LRRK1, ZFHX4, UBAP1L, VAX2, FBH1, TIPE1, IGKC, ELL2, IER5, SPON2, APAF1, BCL2L2, ZNF442, SLC25A10, NIF3L1, TBC1D5, BRWD1, REPS1, LY6G5C, AP2A2, WAS, SPRR5, KCNIP2,
ANKRD54, ISL1, RARS2, NCOA6, CRMP1, KLHL23, NUMBL, H1-7, LGR6, KLK10, H1-5, CLDN15, GOLIM4, MRS2, HSD3B7, ZFP28, GPNMB, PYURF, PSMB1, AMZ2, ZNF507, TSKU, ZBBX, BRS3, TGM6,
ZCCHC8, GLE1, KIF11, KLHL38, APPL2, NOP9, UBE2G2, SLC35B3, TMEM232, LZTFL1, TPD52L2, FAM81A, FBL, MAGEE1, KCNB2, ZBTB3, FAM110A, AKTIP, MROH2B, GPKOW, SLC66A2, APRT, ELMO2, TOP6BL, SERPIND1,
CWC25, TMEM248, TULP3, KLHL32, ATP8B3, SLC6A7, THAP11, ADCK2, TBX4, NECAP2, CCT6A, ARTN, AVPI1, SLC41A3, NDUFS4, FBXO28, TRAPPC14, TRIT1, NKX2-3, CCDC194, LMO2, HTRA2, FAM124A, SH3BGRL3, COMP,
OR10A6, CARD8, ABCA1, EFS, SCN1B, ZBTB33, WNT7A, ADAM9, SUCNR1, APEX2, GPR139, LRCH4, ARL14EP, PCBP2, RGP1, ATP5MK, MTFR1, ST3GAL3, RGS5, TAS2R14, MSL2, TIMP3, SERPINF1, DNAH9, CSNK1D,
CXorf38, SCAMP5, C6orf141, TRIM13, DCC, CCDC180, BUD13, PWWP3A, RNPC3, KCNA10, SHMT1, CHUK, KHDRBS1, ENHO, PRAME, BLOC1S3, BLID, SORD, PLSCR4, THOC1, PTGFRN, DENND4B, KLHDC7A, CR1L, CASP7,
PARVA, PNLIPRP1, POLR2G, ANKS1B, CDCP2, PI4KA, SSX2IP, ZNF175, POLR1G, MANBAL, SSBP4, FZD6, FIG4, ENGASE, CSF3R, MSMB, NACC2, OTUB1, ASB13, ANKDD1B, YDJC, CSTF2, RDM1, MEF2D, EMILIN2,
ETS2, QRICH1, CSRP1, PF4V1, RBM43, DCAF16, MTG2, H3C1, PPP1R18, COL4A3, LETM1, POLR2A, CXCL11, SMAD1, RARA, MAP3K9, ASF1B, ZER1, ANXA13, SIDT1, MTFMT, PTGES3, POGLUT1, GORAB, TBX21,
RGL2, DRD3, KCTD1, ATP1B3, SLC6A18, PRSS27, ATP5IF1, PSMD6, CAPNS1, MINDY3, CXCL2, KISS1R, ACTR10, IFT70B, ANKRD2, TLE7, SNAPC3, GGTLC2, BST2, TWNK, ZSWIM1, MMADHC, KRTAP4-5, ARL5B, MRO,
PER2, CDKN1A, ENO1, PCDH7, PDC, NFKBIA, CHSY1, OPHN1, IDH3B, SOCS5, SYNE2, RRP12, IL22RA1, KCTD19, TNPO2, PMEPA1, PLA2G7, ZEB1, SLC5A2, NUDT19, SEC22B, ARHGAP39, METTL21C, SERF2, PSD4,
DIP2A, DDIT4, FOSL2, STMN3, ZBTB44, SH2B3, MAB21L2, SYCP1, INAFM2, MBTPS1, NUDT1, METTL9, BRCC3, SYT15, TPRN, TEAD2, SRSF12, POLE, TRMT11, COL17A1, EHBP1, FN3K, CHRNA3, ILKAP, TSPAN10,
ARSB, ZBTB42, FAAP20, NSDHL, ZNF689, CMA1, TRPM1, ZNF711, ANKRD6, STX12, IRX2, KRT33A, MVD, SSH1, OR9A4, GTF3C4, DNAJC30, TRAF3, FAM117A, TBATA, GDA, C3, SLC30A1, CHD7, ABCG4,
RIPPLY2, ETS1, TMPRSS15, SGSM1, ABT1, HOMER3, KAT6A, MIMS1, SNX2, FKBP1A, TRIM64, ATP1A4, SLC38A1, TCF19, HID1, PDE2A, KBTBD12, TPM3, STYX, MTERF1, KRTCAP2, CHD2, VEGFC, SAMD14, PITPNA,
WIPF3, CLTC, LHX2, ZNF276, EXOSC8, NUAK1, MDM4, VWA3A, R3HDML, MDGA2, IRF3, TECTB, SPRED1, IGLV1-47, ZNF226, ARHGEF3, NOXA1, SELENOH, DORIP1, SCUBE1, TNFAIP2, SLC37A1, SLX4, ABCC12, CHCHD10,
FTMT, SMPD4, ARHGEF5, PPP1R3G, LRRC8C, SERPINA11, CEP128, MBNL2, BAP18, SEMA4A, ATP12A, CD244, ZNF540, CADM1, NKD2, PIGB, AP3D1, UCP2, DUSP1, TACO1, RPS6KL1, CPT2, ZG16B, NPM3, ARID1B,
PDE4D, SUGP1, ERP27, ODF2L, IFIH1, NT5C1A, RPLP0, BTG1, CDK8, ZC3HAV1L, PHF20, ZNF350, SCAND1, SOWAHD, CMAS, MED8, TMCO1, E2F5, OR9G1, TMEM109, ABCA2, RAB37, SOX10, USF1, MRPL13,
MS4A8, PPIC, LRRC28, NDUFB10, PODN, DGKH, RANBP1, NXNL1, TSPEAR, TUBGCP6, SENP8, ZNF195, RCOR3, TNFSF15, SMIM10L2A, LMBRD2, TLCD4, BBS12, EFCAB3, MYPN, DHX37, GNLY, SPPL2B, ACTG1, LSG1,
AICDA, SEC14L1, FBXO33, CTSS, STRADA, ZDHHC22, NSG1, CEP162, GANAB, DKK2, AARS2, UBE2L5, LILRA4, MRPL22, CLDND2, PAK2, CTDSP1, AK3, ATP5MJ, TRAPPC11, PPM1B, ABHD6, CDKN1C, TJP3, MAB21L3,
CNTROB, CEP295, CCDC78, ZNF567, CSNK1A1, TVP23B, SHCBP1, TNNT1, RAB29, RAB18, BRD9, IPMK, MED1, SDHB, TMX4, DCLRE1C, ICAM2, SLC5A5, EPB41L2, FAM156A, FZD3, GRK4, VPS13D, MBOAT1, MYO18B,
SLC39A14, BLTP3A, PLCB4, EIF1, MTUS1, RHOB, KCNJ10, NDUFA3, AIFM2, GRM2, RHBDD2, MZT2B, RTN3, ZNF682, NTF3, PCDHGB5, MYO7B, GREM2, PHF21B, TECPR1, PDE3B, NOG, VPS8, GOLGB1, OGFOD2,
CEP70, PHF5A, RASL11B, DARS1, DRAM1, ADCYAP1, ZYX, AEN, ARHGAP12, METAP1D, TRIM6-TRIM34, MACF1, HEXD, PEMT, HYCC1, UPK3BL1, SERPINA10, VCAN, TMSB15A, PLA2G15, YIPF3, POLR3D, TLR2, EEF1E1, CCDC177,
LDHD, A4GNT, OCIAD1, SPTY2D1, PDHX, MSH6, NFYA, EGR4, C1QTNF9B, ANKRD22, TSPO2, TMEM141, RANBP6, PSMA6, OSBPL2, MAGED2, BCR, FNIP1, LAMTOR5, WDR13, IGF1, TRAV26-1, SPTBN5, TXNDC5, DCP1B,
GTPBP2, ZNF622, GNL1, KMT5B, PI4K2B, CD3E, BRPF1, ALDH7A1, FDX1, MRPL58, MECP2, EVX2, METTL26, HMX3, GLI4, KCTD9, LIPE, ALG14, ZNF781, PPCS, NFYB, IL21R, IL17RC, RAD50, IQCF5,
CAMTA2, MICOS10, TNFRSF18, COQ7, CXCR6, CLEC4E, PELO, TRAPPC2, ATP11A, IFT20, TCAIM, ODAD4, CASP10, CCT7, PMEL, NOMO2, NDUFV2, ANGPTL8, MSANTD1, PAFAH2, PAK1, KATNIP, IGKV2D-40, PODNL1, TXNDC9,
DACH1, MCCC2, TSPYL1, RAB2A, PRKCD, TRIM63, RPL18A, HCAR1, ARC, TMEM165, COX6A2, STAM, TRAJ34, TNC, LYSET, DOK7, QTRT1, FAM163B, OLR1, PTPN3, CPZ, COL14A1, F13A1, CDC16, ZC3H7A,
CIT, UFD1, PRDM2, PTP4A2, SELENON, CYP46A1, MAST3, NKAPL, TMBIM1, CD151, MFSD11, CORO2A, DNAH3, WDR24, ANKRD31, DAXX, CIMAP3, TMEM68, PSMD10, LGALS8, IGHV3-48, SULT2B1, NCR3, HOXC5, SRP14,
SLIT2, OR11A1, DNAAF9, HSD17B10, CDC50B, SMARCC1, PRPF31, TENT5A, PRRC1, SPATA12, HMBOX1, ZNF674, ZFPM1, NDUFAF8, LINC03043, DEPDC1B, PLAGL2, ZBTB7B, PRDM12, MED7, H2BC15, SNAI2, NLRP1, MCF2, ENTPD7,
DOK4, PPP2R5C, TYMP, DNAAF1, TMEM143, CXXC4, SDE2, PRR12, SIK2, MXRA5, LCE4A, CAPRIN2, IGHV3-16, TMEM92, TRAJ24, HSPA2, ZNF778, RITA1, CLDND1, SLC22A6, EFCAB12, CRYBG1, TMEFF1, ALDH4A1, B4GALNT3,
NOL10, ERBIN, CBX2, USP17L7, RFESD, TOR1AIP2, PIN1, MFHAS1, SP1, RCAN3, RPLP1, NFATC2IP, DNAJC4, SPOCK1, SEMG2, HTD2, TTF2, HSD11B1, SLC25A22, SNRPF, OSBP2, CTR9, ZSCAN32, SNX9, CLIP1,
PNPLA1, ETV6, BUB1B, SPX, PTGFR, YTHDF1, ITGB3, LRRC7, FRMD8, KRT4, AUTS2, PSRC1, KTN1, WDR26, ZNF177, MAP3K3, RELN, LAMP1, SHPK, ALX4, XPNPEP1, CRHR1, SPMAP2, KRT33B, PLA2G6,
TULP4, RGS20, FAM111B, HDHD2, SPINT4, DPEP1, ZNF213, ACTC1, METTL15, PRR5-ARHGAP8, RHCG, FAM86C1P, SYT1, FARSA, RTKN2, CYP2D6, SMARCE1, TMC8, CCDC187, KCNK4, RAD1, ZP2, FLT3LG, DEPDC7, SLCO2B1,
RFWD3, PEX12, HHATL, DISC1, RCBTB2, ZNF25, HIGD1A, MRPL38, RBX1, NLRP6, COG4, FAT2, PFN2, SAMD3, HNRNPU, CFAP43, SYNGAP1, PIK3CD, SSTR3, IPO7, CARM1, TAF6L, IRGM, SHROOM3, ARHGEF11,
PHYH, EXTL1, NTN3, IL15, CPXM1, SIGIRR, ONECUT3, DPF3, NICOL1, LARGE1, RXRG, ZNF260, NGDN, FAM229A, AOX1, ZNF667, ZNF530, SLC35G6, MEIS1, YAE1, FILIP1, CACNA1G, UPF1, PPP5C, PPL,
CHIA, AP1S2, C16orf89, ITIH5, BECN1, GID4, RNASEH2C, TDRKH, RGS1, ZNF786, PRKACG, SCN8A, C2, TRPM4, SMIM20, DAD1, FAM169A, TUBGCP3, ADGRF4, FBXO4, TRBJ2-6, REG3G, ZHX3, LOC400499, C12orf43,
LSM2, FHDC1, CITED4, LYG2, ATP6V0C, ZNF189, GID8, GXYLT1, DNAJA3, PALMD, TCF15, GTF3C2, PUS1, FAM187A, MAST4, CTSK, MICAL1, MDH1, UQCC4, LGALS12, FAM221A, CMTM7, MRPS24, STAG3, FUBP3,
EIF3J, CFAP97, C1orf167, TCTN2, ZNF354A, DNM2, RAB5IF, ERAL1, DCUN1D5, PRPSAP1, AGTPBP1, ALOX12B, GFAP, DNAJC24, JOSD1, UBXN1, ESF1, PDE1A, TSPAN7, CUL7, HES5, NCMAP, CTTN, CWC27, ZBTB5,
LAMB3, RERG, GATAD2B, TCEAL6, HERC4, EEF1A1, ANGEL1, RPS15A, ANKRD9, SSB, SLC2A2, GJA1, CFAP20, GSTM3, SNAP25, CD164, E2F4, C1QTNF3, TRAPPC3L, WDR87, SUGP2, PEX13, SFTPA2, S100A7A, MGST2,
NIPSNAP3A, SLC25A26, CTNNB1, ZNF207, MUC12, SH3BGR, PRPS2, ANKRD29, PRPF6, GRPEL1, STK16, GHITM, SYNCRIP, SCN10A, ERCC2, HMMR, WFS1, STRIP1, IRF4, PIPOX, GNAS, HSD17B4, CCDC178, STAR, STMN1,
IFT122, SMPDL3A, MYOT, FMO1, FOLR3, HSH2D, GET3, MPZL1, NPY, EXO5, BEX2, CXCR3, FAM217A, LANCL3, CLPTM1, TIGD4, RUNX2, PTPN18, EDC3, VPREB1, ERN2, DYNLT1, RTL8C, GPRIN3, ERC2,
TXNDC11, ISYNA1, TBX10, SLC17A3, CCER1, ALDH9A1, REEP5, UBOX5, CDCP1, KLK6, KIF3C, CWC15, DNAJC15, CHST14, TSACC, PRR29, FFAR3, NECAB2, MPPED2, BSND, LACC1, LIN37, PPP1R12B, REPS2, CTXN2,
HELLS, SIK3, SOCS1, HACL1, CHST1, STARD3NL, EXOC8, DRD5, ARFIP2, SPTA1, ASPG, ESPN, TTN, PRSS57, UBN2, PET117, CAPN1, LILRB4, BCL2, IMP4, C2orf15, RABL6, EFR3B, FAM120C, SIRT4,
TOX4, NUDT6, SMAP1, ZNF532, NRROS, ZBTB49, LIX1L, ARMH3, CGN, ZBTB8A, THEMIS2, APCDD1, NOL4L, PTCHD3, SIGLEC5, SPA17, HUNK, EN2, PRKAA1, VLDLR, CARNMT1, GCHFR, TGDS, SH2B1, ABL2,
TRIM28, TAF1A, LRRN4, SRGAP1, ZNF799, WDSUB1, RAP1GAP2, GALNT17, GUCY1A1, FOXJ2, CKS2, ARL5A, NPRL2, SRSF7, CBLN1, TMPRSS11D, ZNF174, PPIB, ZNF16, PLAC9, ANKHD1, TNNT2, GMFB, NUTM1, DEXI,
ZNF316, CHST4, CRIPT, AMBRA1, TGFB3, MEI1, DMRTA1, MTSS1, ANXA7, MTREX, RNF34, ENKD1, THEM6, NOC2L, NPY5R, MPDU1, RUFY4, SLC16A3, ZNF827, ARAP2, RIMS1, KCNE3, RAMP2, PSAP, ACTR3B,
IGLJ7, ZNF33A, ATAD2B, PAICS, RBM33, MPHOSPH9, CD70, RAB15, PAPLN, ZNF620, BOD1, LAMP2, OXTR, ARHGDIG, MFSD2A, RNASEK-C17orf49, STK38L, MON2, KCTD11, SNX7, FOXE1, NOL9, KPNA1, ZNF419, PSMC6,
SCML2, MAP4K1, BRAP, KRAS, AGA, TRIM72, CREB5, KIAA1549, EOMES, RPP38, CCN3, GRM4, ARPC5L, UROS, CFAP298, ANK1, MPPE1, GDF6, TRAV8-2, CASP4, WDR70, IRF7, GPRC5C, BCCIP, ZAR1L,
LONP2, DOK6, FAM111A, GP2, ZKSCAN5, TRABD2A, SPACA7, USP42, WHAMM, E2F3, PPP2R5D, FASN, TXNRD2, PAX2, TANK, GIT1, CSRNP1, SREBF2, XPO6, GPRASP3, KIAA1143, TAF7, AARSD1, GNPTAB, WNT8B,
NSUN3, RIOK1, CA8, CXCR2, ENOX2, ARID3B, AQP5, CNTFR, FMOD, RGCC, TNPO1, NUDT18, LRRC58, RTL8B, FBXO3, WNT6, UNC13D, TMEM200A, INTS12, ZNF286B, WNT16, SLC33A1, RUSC1, PEF1, RPS8,
HOXA4, PCNX2, MGAM2, FNDC4, RBM7, RNF144A, FOXQ1, RAB42, ZNF224, LRRTM1, RGS7, GJB4, TM4SF18, NSG2, PTGIS, ZNF74, TRIM27, NBPF26, POMGNT2, XKR5, DDX31, SLC9B2, AARS1, THAP2, METTL13,
GTF2B, NDUFB1, TEX44, EXOSC9, SMO, ADCY9, SENP1, CYLC2, PLAAT5, CLDN25, GRIP2, KCNK17, F3, B4GALT6, PRLH, ACAN, DDX39B, STK17A, CEND1, CLEC20A, DNAL4, ZNF775, WDR19, S100A7P3, ATAD3B,
SNX3, DLX3, GALR2, BEST2, CLPX, PTCD3, TSPAN15, HLA-DMA, SIRT5, MLANA, RPL8, TXN2, PIR, DGCR6L, ZBTB45, FUCA1, RBMXL2, ARK2C, TUBA1C, PGPEP1L, PPARGC1A, PRPF40A, TMEM207, BABAM2, TSHR,
PSG8, SIGLEC14, SLC17A5, FBXO31, ZMYM5, ACTA2, GFY, ZNF501, CLPP, EXOC6B, RBFOX2, PHKG1, USP37, SELENOS, ANKS1A, EXOC1, TRA2A, AHI1, NRGN, INSC, VMA21, GLB1L2, HESX1, PCSK7, TRIM68,
TMEM80, GFOD1, BEND2, TMEM108, LARP4, MND1, H2AZ2, IGFBP4, GRM5, IKBIP, MORF4L1, CCNT2, GBGT1, SLC60A1, STAT3, ACSL4, CDK5, RRAGC, PKD1L1, ANKRD36, RALGPS1, BLK, SCP2, MYH3, INTS15,
GGCX, PTK6, GADD45A, CIDEB, COA6, PDZD2, PLD4, AGPAT4, CYC1, MYOZ1, CERKL, RPL34, TYRP1, ARHGAP27, AVL9, KXD1, CHRNA9, ADIPOR1, P3H1, KCNK5, TAF12, CTRB2, RHOV, ZBTB39, C5orf24,
HIVEP3, TRIM21, KLK4, MNS1, ZPBP, PNMA2, PLXNC1, LRP10, PKDCC, HTR2A, ANTXRL, SSBP2, CWF19L2, PAQR4, MATCAP1, ZFP3, FZD5, PEAK1, GABPB1, CGB1, SLC40A1, NSMCE4A, PIGG, PRMT6, PPP1R16B,
PAX8, FIRRM, RAB7B, NOL6, COX11, IMPDH2, G6PD, BET1L, TMEM97, SACK1H, KCNAB2, KCNH6, OTUD6B, CACNG7, FGFRL1, PRPS1, HLA-DOA, MPRIP, ITGA2, CWC22, SH3BP4, CACNA1S, RABIF, NDFIP1, OR52N2,
TRDJ1, OR11H6, ADCY2, TIA1, SLC22A15, TRPA1, CHAMP1, IGHV3-23, GCGR, ARID2, GLRX3, TBXT, PATE1, VAMP1, CYP2B6, SBSN, ATP6V1E2, JAKMIP1, MOSPD3, SOX2, ADAMTS7, KRT2, NAXE, HTR4, ASAP2,
UNC93B1, MIIP, MIOS, RILP, BDNF, SLC38A6, CCDC28A, ABCG2, RHPN1, SLC35E3, FGF16, INTS11, HAUS7, CAMK2B, EEF1AKMT4-ECE2, TRAF1, XRCC5, PTMA, NAP1L4, TFAP2D, GDF9, MYO1A, FAM209B, ZBTB7C, RPS14,
ADGRG6, FDPS, DIABLO, POGLUT2, CDHR2, ZNF583, TNFRSF10A, IKZF2, KIAA0513, SKIC8, HS3ST2, C19orf18, ZFYVE1, LILRB3, TM9SF2, GPR31, CD55, LMO3, P3H2, CACNG3, BICD2, CISD3, CEP164, EVX1, TSPAN9,
PCDHAC2, BTK, ZNF670, LONP1, ZNF232, PTAR1, PCMT1, TBCD, KDM4B, DMWD, MICALL2, ANKRD13C, PABPN1L, ZHX1, TFAM, WFDC1, NR2C2, ARR3, RAB11FIP5, TSLP, PPARGC1B, PCP4L1, PTGER3, ZNF253, CD34,
FAM228B, STRAP, SRRM1, KAT7, PACSIN3, CASTOR2, VEZT, SHOC1, RBBP4, UBIAD1, ELL, ANKRD11, RASAL3, METTL22, ZNF334, POLB, CDC42SE1, CYP27A1, ZNF777, TMEM175, FBXO21, UVSSA, ADSS1, ALKBH1, FBXW4,
FLT3, ADCK1, ATP5PO, DSCR4, SIAH1, PPP1R7, TLN1, NANOS3, PARVB, KCNH1, SCNN1D, GLT8D1, TRAPPC5, ERVMER34-1, CNGA4, ARHGEF33, C19orf48P, TPK1, SLC35B1, SOD1, KCTD18, TEKT2, CRYBB2, CEP57L1, MSR1,
FNDC3B, WDR83, SLC7A11, ARMH1, GALNTL6, C17orf67, VPS33B, TRBV20-1, IGFBP5, TMEM129, SIPA1L2, ZNF257, ZNF483, TRGJP, ANKEF1, REST, FAHD2B, PEX5, SERPINH1, IGKV3D-11, DNALI1, GAREM1, XBP1, SLCO4A1, HOXB5,
ATRN, C17orf113, CDKL1, WDR41, HSDL1, TTC13, LINC02881, OR5H2, LMNB2, UBA3, THSD8, GEM, HSPBAP1, ZNF813, COQ10A, LCE1F, AP1B1, ZNF750, MTHFD1, HILPDA, VPS37A, ZCWPW2, INTS4, COL13A1, SLC30A10,
SNRNP48, CPSF1, RASSF2, BTD, SUGCT, ZIK1, PEX2, SLC22A2, HOXD8, CBLN3, CNOT9, MRNIP, SYS1, TTC8, GDAP1L1, NUAK2, GPR68, ADAMTS13, B3GALT5, LRRN1, RAB36, PHACTR3, ADAM22, PKD1, DNAH10,
GGCT, TAP1, RGS9BP, PLA2G3, NCK1, ZDHHC9, C11orf24, GABBR1, GUF1, OR14J1, FBXL6, KL, MAFB, ICE1, IGLJ3, SDC3, TRAJ27, FRS2, FOXD2, NUP93, RBPMS2, TENM3, UGT8, LTV1, EIF4EBP3,
MLLT10, PSMC5, ADCY3, NLK, RSRC2, RYR3, RAD51AP1, LEPR, TSC1, CDNF, SHPRH, ZNF804A, SHISA7, ADGRL3, ALLC, MAP7D3, MRPL17, NAT9, ZNF398, UMAD1, TAOK1, MYLK, DIP2C-AS1, SMIM12, CLK4,
ITSN2, RBM6, MEN1, KNG1, SFT2D2, SLC9A5, FKBP8, POLR2D, ETV3, KIFC1, AFG2A, TRAV8-3, KCND3, FASTKD1, CSNK1E, ACSBG1, DCXR, SOS1, GRIN2A, CCNB1IP1, RASA4, ZNF490, TOR4A, ORAI2, CTNS,
JAM2, APOBEC3G, FAM194C, TMEM215, LRRC34, SLC9A8, EIF3E, ZFR, RBMXL1, AHDC1, TMEM168, CPNE3, SAMM50, PXMP4, ZNF214, ANKRD42, NEUROD2, UFL1, TUBB, SLC9A4, HRG, TRIL, DPM1, DHX38, FMC1,
PLEKHA6, RBP1, AP3S1, APC, ZNF841, INTS7, FAM184A, FN3KRP, SUN1, SCAI, SCRIB, TERB2, C1QTNF2, ARHGAP15, CCL28, MBD1, C21orf58, PHACTR4, STXBP2, ITGA1, TOPBP1, MAPK8IP2, LRRC37B, CFAP157, AFAP1L1,
PTGS1, AADAC, AZGP1, ELK1, SPCS2, MAN2C1, EML2, ZNF416, GLB1L, PNMA8A, BCAP31, SLC17A6, AFG3L2, SPO11, DVL3, P2RY1, TCERG1, URB1, OC90, TESK1, CTBP1, CACNA1B, OR10G8, PATL1, ZMAT5,
ARHGAP9, NKTR, SRP54, NEMF, GNPDA2, ARRDC1, NCOA4, DPT, RARS1, TAPT1, CFTR, ARPP19, ACOXL, CYFIP2, COL12A1, ODAD3, TRAV8-6, ISL2, PAK1IP1, SP7, HINT3, NPL, DNER, MAD2L1BP, PPP1R13B,
MAP3K8, HELZ2, ARHGAP6, COX14, SYNPO, BORCS8, CCDC191, GABRA6, MSTO1, STARD6, PRNT, GRB2, UBQLN4, WDR45, CWF19L1, TBCEL, PCBP1, TEX2, PAPOLG, ZNF14, GOLPH3L, RGS17, RAI14, TM7SF3, NUSAP1,
SLFN12, ZNF675, TMEM222, ESCO2, BFSP2, RBM14, PLEKHF2, PEX5L, MTIF3, B4GAT1, CD180, CAPZA1, RMND1, ADPRHL1, NFE2L3, PRPF3, DIAPH1, G2E3, TRARG1, DTNBP1, SPI1, KCNH2, TCF25, KCTD10, SYSRN,
BRCA1, CHAC1, ACVR1, GSTA4, SLC44A3, ATG4B, RER1, STX6, HIF1AN, TTLL7, ZFYVE19, MRPS9, NAA10, TXNDC2, ZNF268, SUSD3, ADGRB2, CHMP4A, HTT, ADAMTS15, LY6K, PTPRS, SMYD5, ATF6, MRPS18A,
CCDC159, ZNF333, PTGES, SIRAL2, GBX2, NMT2, RXRB, WDR59, EIF3A, OXSM, EXOSC5, NEK8, CLVS2, TIMMDC1, LCP2, CACNG2, TROAP, RNASET2, CRELD1, PIP4P1, CTSF, MGAT3, CENPA, ZC3H11A, LNX1,
DEPDC1, METTL27, SLC7A6OS, RAB32, XPO4, ABRACL, SNX18, NLRP2, HES4, RAB3IL1, ZNF565, PDCD7, RGL3, ADAMTS5, SUV39H2, MAML3, TRBV6-5, FBXL14, SURF6, LAG3, ANKRD12, TTC19, MAK16, RELCH, MUSK,
TLL1, GFRA2, ABCC5, ME3, OR10Z1, E2F1, CNR1, ABLIM3, SFXN1, ARL6IP4, DCAF11, TPRKB, CLIC6, GARIN5A, MFAP3L, APPL1, ZCCHC17, ID1, LIPT1, TNFRSF14, BCO2, SLC2A5, AUNIP, SERPINB9, CSF1R,
LRIT1, RAB26, RPL22, COX4I2, ZBTB48, PGM3, PPM1G, SRPK2, CGGBP1, IFNGR1, STAT2, CYP2W1, FOXD3, MTTP, ZNHIT2, PALM2AKAP2, TRBC1, UBE2F, COMMD8, PICALM, NF1, MAP2K2, CCDC77, HBM, TNIP1,
RAB40A, USP2, DCLK2, AGXT2, SLC39A7, ETV2, SAFB, WNK3, ZNF480, NRIP3, NOP14, S100A6, LRRC10B, C11orf40, RSPH4A, EED, COG8, PTS, NPBWR2, PTGER4, S100A8, RAD54B, EEPD1, FMNL1, ZDHHC17,
PDCD11, NTMT1, CARHSP1, THY1, TRIM10, KCNA6, SHKBP1, HMGB4, SPMIP5, MYBPHL, TMEM170A, ESYT1, ACSL5, IPO4, M6PR, PINX1, LGALS7, TSHZ1, RAPH1, LILRA6, PET100, CD163L1, CALCOCO1, COX7A2, SALL3,
TLL2, AQP4, KRT26, NKX2-5, ACTL9, NXF1, TBL1XR1, POU3F3, STARD13, DYRK1A, DDX4, BCO1, SPNS1, WNT2, C1QBP, LRRC24, ALYREF, RNF114, CD8A, TIMM10, TMEM35B, PAX4, RALGAPA1, KCNH3, KCNMB4,
OCA2, SLC2A4, EFNA2, MRPS25, FGF3, RPL32, ZRANB1, FAM76A, NEFM, SLC9A6, AP3S2, TNFAIP8, VPS54, ITIH4, PARK7, SASS6, TRAPPC9, HSPA9, CDH17, TALDO1, TRGV3, CABCOCO1, SLITRK4, ADA2, CLMB,
VWC2L, FAM53B, LRRC18, NRF1, CCDC88A, TESC, PCNX1, PNOC, ABHD14B, DOP1B, MYL6, LRRC15, UBAP2, TRBV16, ITPK1, DCHS1, CCDC196, APOC4, ZNF704, FAM86B2, CYP2J2, FUT3, PRKCI, GPA33, CSTF2T,
PRRG3, HOXA11, MTRF1L, MYBPC1, PRRG1, RMND5A, PTCH2, EOLA1, ERV3-1, EIF4G3, ERVFRD-1, BTBD19, DERL1, HIPK1, QPRT, ZNF718, PFDN2, LHFPL6, AJUBA, DHX15, AXIN1, SF3A3, SLC25A17, WNT7B, IFT25,
TMEFF2, PEA15, CDS2, ATG4D, UBA7, FBXW9, TMEM273, KRT222, TRAV4, CCL2, PNPLA3, CORO6, MYL4, SLC35E1, MEIS3, MOCS2, OPCML, TRAFD1, ZNF529, PRDM1, GON4L, NDUFAF7, MEIOB, IGKJ2, PIP5K1B,
EPB41L3, DYNLL1, MAN1B1, NDUFC1, LHB, FGF11, GALP, RAD51B, DSTN, GJA3, SYNDIG1, NAB1, PPP1R8, HCN2, PRDM6, HDLBP, PECR, FEV, ESM1, KIAA0232, CLEC4A, ZDHHC4, LTBP2, ACP3, MRPS2,
SAR1A, NAMPT, TMEM258, ZNF319, PCDH9, KLF10, EFNA5, EIF3I, KIAA1958, ZNF891, FBN2, LRIF1, CRTC2, C8A, PRPSAP2, NPTX2, PRTG, DTX2, POMC, CACNA2D1, RASAL2, ZNF491, THAP6, PGC, TRBV5-6,
ZNF625-ZNF20, USP41P, KRT76, DCAF8, CALCRL, IMPA2, CEMIP2, TYW3, CEP135, MLC1, CEP15, L2HGDH, RHOA, PGM2, HSPBP1, TAF1, TRAP1, KCNK1, GMEB2, HPSE2, MUL1, ZFP91-CNTF, ZNF462, WWOX, NLRP4,
IRS2, U2AF2, TOGARAM2, PKHD1, SLC2A1, RORB, EEF1A2, UBXN4, TTC21B, LARP7, LRTM1, GSS, ARHGDIA, SOWAHC, SMCO4, UCK1, SLCO3A1, SNRPA, DCAF13, UBFD1, SYNPR, RSAD2, C18orf63, KCNC2, CALM1

Transcription factor: SUZ12 (SUZ12 polycomb repressive complex 2 subunit)
